Organism: Homo sapiens
Source: Enrichr library Rummagene signatures
Set type: gene sets mined from supplementary tables of open-access papers
Resource: https://rummagene.com/

Labelled down (277):
AADAT, ABCA6, ABCA8, ABCB11, ABCB4, ACADL, ACMSD, ACSM3, ACSM5, ADAMTS2, ADH1A, ADH1B, ADH1C, ADH4, ADRA1A, ADRA1B, AFM, AGXT2, AKR1D1, AKR7A2, AKR7A3, AKR7L, ALDH8A1, ALDOB, ALKAL2,
ALPL, ANGPTL1, ANGPTL6, ANK3, ANXA10, APOA5, APOF, AQP4, AQP9, ART4, ASPA, ASPG, AVPR1A, BBOX1, BCHE, BCO2, BMP5, BMPER, C1R, C6, C7, C8A, C9, CCBE1, CCL21,
CD209, CD5L, CDA, CDH19, CDHR5, CFAP70, CFHR3, CFHR4, CFP, CFTR, CLEC1B, CLEC4G, CLRN3, CLTRN, CNDP1, CNTN3, COL4A3, COL6A6, CPEB3, CPED1, CRHBP, CRYAA, CTH, CTNNA3, CXCL1,
CXCL14, CXCL2, CXCL3, CYP1A1, CYP1A2, CYP26A1, CYP2A13, CYP2A6, CYP2A7, CYP2B6, CYP2C18, CYP2C19, CYP2C9, CYP39A1, CYP4A11, CYP4A22, CYP4F3, CYP8B1, DBH, DCN, DNALI1, DNASE1L3, DPT, ECHDC3, ECRG4,
EGR1, EPHA3, EPHX2, ESR1, ETNPPL, F9, FBP1, FCN1, FCN2, FETUB, FMO2, FMO3, FNDC5, FOS, FOSB, GAS1, GCGR, GGT5, GHR, GLS2, GLYAT, GNA14, GNMT, GPD1, GPM6A,
GRAMD1C, GREM2, GSTZ1, GYS2, HAL, HAMP, HAO2, HGF, HGFAC, HHIP, HP, HPD, HPGD, HPR, HPX, HSD11B1, HSD17B6, IDO2, IGF1, IL33, INMT, ITIH4, ITLN1, ITLN2, IYD,
JCHAIN, KBTBD11, KCND3, KCNN2, KLKB1, KMO, LCAT, LECT2, LIFR, LUM, LYVE1, MAN1C1, MARCO, MASP2, MFAP3L, MFAP4, MFSD2A, MME, MOGAT1, MOGAT2, MROH2A, MT1X, MT2A, MUC6, MYOT,
MYRIP, NAT1, NAT2, NGFR, NPW, NPY1R, NR1I2, NR3C2, OGDHL, OIT3, OLFM1, P3H2, PAMR1, PBLD, PCDH9, PCK1, PDE2A, PDGFRA, PDK4, PFKFB1, PGLYRP2, PHYHD1, PIGR, PLAC8, PLG,
PON1, PON3, PPBP, PPP1R3B, PRG4, PTGER2, PTGS2, PTPRD, PVALB, PZP, RCAN1, RDH16, RETREG1, RIPOR3, RSPO3, RTP3, SCN7A, SDS, SEC14L2, SERPINE1, SHBG, SIGLEC10, SIGLEC11, SIGLEC16, SLC10A1,
SLC16A4, SLC1A1, SLC22A1, SLC25A47, SLC27A5, SLC28A1, SLC46A3, SLC4A4, SLC51A, SLCO1B1, SLCO1B3, SLCO1B7, SLITRK6, SMIM24, SORL1, SPATA18, SRD5A2, SRPX, ST3GAL6, ST6GAL2, STAB2, STEAP4, TACSTD2, TAT, TBXA2R,
TDO2, TFPI2, THRSP, TIMD4, TMEM100, TMEM45A, TNFRSF17, TPPP2, TSLP, TTC36, UBXN10, UGT2B10, UGT2B11, UGT2B15, UGT2B17, UGT2B28, UGT2B4, UGT2B7, UPB1, UPP2, VIPR1, VMO1, VXN, WFDC1, XDH,
ZG16, ZNF385B

Gene set: PMC9186757-aging-14-204093-s002.xlsx-GSE84402 DOWN-down-regulated Genes In GSE84402
Study: PMC9186757, GSE84402
